Zbtb10
Mus musculus, miEAA, miRTarBase mature

microRNAs (9):
mmu-miR-1956, mmu-miR-145a-5p, mmu-miR-15a-5p, mmu-miR-362-3p, mmu-miR-5124a, mmu-miR-329-3p, mmu-miR-338-3p, mmu-miR-466i-3p, mmu-miR-3059-5p
